PODXL (Homo sapiens): relations recorded in curated interaction databases

PODXL interacts with ACTB (BioGRID) [PMID 30407695]; ARL14 (BioGRID) [PMID 35844135]; ARL4C (BioGRID) [PMID 35844135]; CALML5 (BioGRID) [PMID 30407695]; CCR6 (BioGRID) [PMID 33961781]; CDC42 (BioGRID) [PMID 31871319]; CDK2 (BioGRID) [PMID 21319273]; CFTR (IntAct) [PMID 36012204]; CHRNE (BioGRID) [PMID 33961781]; E2F4 (BioGRID) [PMID 35253629]; EXTL3 (BioGRID) [PMID 33961781]; EZR (BioGRID) [PMID 30385740]; FCN1 (IntAct/BioGRID) [PMID 26186194, 28514442, 33961781]; HDAC2 (BioGRID) [PMID 30737378]; HFE (BioGRID) [PMID 33961781]; HNF4A (BIND) [PMID 14988562]; HSPA12A (IntAct/BioGRID) [PMID 28514442, 33961781]; HSPA12B (IntAct/BioGRID) [PMID 28514442, 33961781]; HSPA1A (BioGRID) [PMID 32687490]; HSPA1B (BioGRID) [PMID 32687490]; HSPA5 (BioGRID) [PMID 30407695]; HSPA7 (BioGRID) [PMID 32687490]; HSPA8 (BioGRID) [PMID 32687490]; IFITM1 (BioGRID) [PMID 34709727]; IFITM3 (BioGRID) [PMID 34709727].
PODXL interacts with IMPDH1 (IntAct/BioGRID) [PMID 28514442, 33961781]; IQGAP1 (IntAct) [PMID 22662192]; KCNK3 (IntAct) [PMID 36012204]; KRAS (BioGRID) [PMID 30639242, 34079125]; LGALS1 (BioGRID) [PMID 33961781]; LGALS3 (IntAct/BioGRID) [PMID 26186194, 28514442, 33961781]; LGALS7 (BioGRID) [PMID 33961781]; LGALS7B (BioGRID) [PMID 33961781]; LGALS8 (IntAct/BioGRID) [PMID 26186194, 28514442, 33961781]; LGALS9 (IntAct/BioGRID) [PMID 26186194, 28514442, 33961781]; MARCKS (BioGRID) [PMID 34079125]; MFF (BioGRID) [PMID 30407695]; MRAP2 (IntAct/BioGRID) [PMID 28514442, 33961781]; NCR3LG1 (IntAct/BioGRID) [PMID 28514442, 33961781]; NHERF1 (BioGRID) [PMID 33961781]; NHERF2 (BioGRID/HPRD) [PMID 11457882, 11997330, 15642748, 33961781, 35271311]; NXF1 (BioGRID) [PMID 22658674]; PCDHB1 (BioGRID) [PMID 33961781]; PIK3IP1 (BioGRID) [PMID 33961781]; PILRA (IntAct/BioGRID) [PMID 26186194, 28514442]; PRNP (BioGRID) [PMID 36543142]; PRPS1L1 (BioGRID) [PMID 33961781]; PTH2R (BioGRID) [PMID 33961781]; RAB11A (BioGRID) [PMID 34079125, 37232246]; RAB25 (BioGRID) [PMID 37232246].
PODXL interacts with RAB4A (BioGRID) [PMID 37232246]; RAC1 (BioGRID) [PMID 31871319]; RAC2 (BioGRID) [PMID 31871319]; RAC3 (BioGRID) [PMID 31871319]; RHOA (BioGRID) [PMID 31871319]; RHOB (BioGRID) [PMID 31871319, 34079125]; RHOC (BioGRID) [PMID 31871319]; RHOD (BioGRID) [PMID 31871319]; RHOF (BioGRID) [PMID 31871319]; RHOG (BioGRID) [PMID 31871319]; RHOH (BioGRID) [PMID 31871319]; RHOJ (BioGRID) [PMID 31871319]; RHPN1 (IntAct/BioGRID) [PMID 28514442, 33961781]; RNF4 (BioGRID) [PMID 29180619]; RPN2 (BioGRID) [PMID 36168628]; RUFY1 (BioGRID) [PMID 30407695]; SELE (IntAct/DIP) [PMID 19889975]; SELL (BioGRID/HPRD) [PMID 9625756]; SGTB (IntAct/BioGRID) [PMID 32296183]; SPAG9 (IntAct/BioGRID) [PMID 28514442, 33961781]; STX7 (BioGRID) [PMID 34079125]; TGM3 (BioGRID) [PMID 30407695]; TGOLN2 (BioGRID) [PMID 35696571]; TMEM106A (BioGRID) [PMID 33961781]; TMEM17 (IntAct/BioGRID) [PMID 26638075].
PODXL interacts with TRIM67 (BioGRID) [PMID 36215168]; TUBA1B (BioGRID) [PMID 30407695]; UBC (BioGRID) [PMID 30407695]; UBQLN2 (IntAct/BioGRID) [PMID 32296183]; VIRMA (BioGRID) [PMID 29507755]; ZDHHC5 (IntAct) [PMID 31402609].
PODXL is in a complex with CLIC5 (CORUM) [PMID 20335315]; EZR (CORUM) [PMID 20335315].